GO term: tonic smooth muscle contraction
Species: Gallus gallus
Database: Gene Ontology annotations
Description: A process in which force is generated within tonic smooth muscle tissue, resulting in a change in muscle geometry. Force generation involves a chemo-mechanical energy conversion step that is carried out by the actin/myosin complex activity, which generates force through ATP hydrolysis. In the tonic smooth muscle, the muscle contraction occurs without an ordered sarcomeric structure. Tonic smooth muscle contraction occurs as a sustained continuous contraction.
Identifier: GO:0014820
Parent terms: is a smooth muscle contraction
Child terms with annotated genes: artery smooth muscle contraction (1)
Aspect: biological process
Evidence codes: IBA biological aspect of ancestor

Genes annotated directly (1):
- MYLK (myosin light chain kinase): involved in, IBA

Further genes annotated to more specific terms (1):
EDN2
